Organism: Mus musculus
Source: MSigDB 2026.2.Mm, Mammalian Phenotype Ontology

Members (61):
- Pappa (pregnancy-associated plasma protein A)
- Ahr (aryl-hydrocarbon receptor)
- Sh2b1 (SH2B adaptor protein 1)
- Tmco1 (transmembrane and coiled-coil domains 1)
- Nos3 (nitric oxide synthase 3, endothelial cell)
- Rnf111 (ring finger protein 111)
- Ptx3 (pentraxin related gene)
- Ncoa3 (nuclear receptor coactivator 3)
- Zp2 (zona pellucida glycoprotein 2)
- Cyp19a1 (cytochrome P450, family 19, subfamily a, polypeptide 1)
- Pde4d (phosphodiesterase 4D, cAMP specific)
- Lsm14b (LSM family member 14B)
- Taf4b (TATA-box binding protein associated factor 4b)
- Bmp15 (bone morphogenetic protein 15)
- Nr1h3 (nuclear receptor subfamily 1, group H, member 3)
- Mst1r (macrophage stimulating 1 receptor (c-met-related tyrosine kinase))
- Ggt1 (gamma-glutamyltransferase 1)
- Agt (angiotensinogen)
- Olfm1 (olfactomedin 1)
- Efna5 (ephrin A5)
- Cebpb (CCAAT/enhancer binding protein beta)
- Gata4 (GATA binding protein 4)
- Oas1d (2'-5' oligoadenylate synthetase 1D)
- Ubb (ubiquitin B)
- Nos1 (nitric oxide synthase 1, neuronal)
- Nhlh2 (nescient helix loop helix 2)
- Wt1 (WT1 transcription factor)
- Aqp4 (aquaporin 4)
- Irs2 (insulin receptor substrate 2)
- Nrip1 (nuclear receptor interacting protein 1)
- Abhd2 (abhydrolase domain containing 2)
- Fkbp4 (FK506 binding protein 4)
- Tnfaip6 (tumor necrosis factor alpha induced protein 6)
- Prkaa1 (protein kinase, AMP-activated, alpha 1 catalytic subunit)
- Tbpl2 (TATA box binding protein like 2)
- Zp3 (zona pellucida glycoprotein 3)
- Ptger2 (prostaglandin E receptor 2 (subtype EP2))
- Nr5a1 (nuclear receptor subfamily 5, group A, member 1)
- Ybx2 (Y box protein 2)
- Aqp8 (aquaporin 8)
- Esr1 (estrogen receptor 1 (alpha))
- Bmi1 (Bmi1 proto-oncogene, polycomb ring finger)
- Fancl (Fanconi anemia, complementation group L)
- Crybb2 (crystallin, beta B2)
- Esr2 (estrogen receptor 2 (beta))
- Gpr149 (G protein-coupled receptor 149)
- Ambp (alpha 1 microglobulin/bikunin precursor)
- Nr2c2 (nuclear receptor subfamily 2, group C, member 2)
- Gja1 (gap junction protein, alpha 1)
- Npc1 (NPC intracellular cholesterol transporter 1)
- Pgr (progesterone receptor)
- Ptgs2 (prostaglandin-endoperoxide synthase 2)
- Il33 (interleukin 33)
- Inha (inhibin alpha)
- Cpeb3 (cytoplasmic polyadenylation element binding protein 3)
- Tshr (thyroid stimulating hormone receptor)
- Trp73 (transformation related protein 73)
- Edn2 (endothelin 2)
- Eef2k (eukaryotic elongation factor-2 kinase)
- Ddr2 (discoidin domain receptor family, member 2)
- Arhgdia (Rho GDP dissociation inhibitor alpha)

Gene set: MP_ABNORMAL_SUPEROVULATION
altered ability of a female to be induced to ovulate an expected number of ova after treatment with specific gonadotrophic hormones
Exact source: MP:0009648
